# regulation of neuronal signal transduction

Organism: Gallus gallus
Source: Gene Ontology annotations
Aspect: biological process
Evidence codes: IEA electronic annotation

Any process that modulates the frequency, rate or extent of neuronal signal transduction.

Genes annotated directly (1):
- CLU (clusterin): involved in, IEA

Identifier: GO:1902847
Parent terms: is a regulation of signal transduction
Regulates: regulates neuronal signal transduction
